# RO3304757-001

Organism: Homo sapiens
Source: Probes & Drugs

Targets (10):
- CDK7 (cyclin dependent kinase 7): inhibitor; biochemical pActivity 5.88
- ERCC2 (ERCC excision repair 2, TFIIH core complex helicase subunit): inhibitor; biochemical pActivity 5.82
- MAPK10 (mitogen-activated protein kinase 10): inhibitor; biochemical pActivity 6.01
- MAPK14 (mitogen-activated protein kinase 14): inhibitor; biochemical pActivity 7.16
- MAPK9 (mitogen-activated protein kinase 9): inhibitor; biochemical pActivity 6.46
- MAPKAPK2 (MAPK activated protein kinase 2): inhibitor; biochemical pActivity 7.19
- NLK (nemo like kinase): inhibitor; biochemical pActivity 6.83
- PIP4K2C (phosphatidylinositol-5-phosphate 4-kinase type 2 gamma): inhibitor; biochemical pActivity 6.05
- PRKAA2 (protein kinase AMP-activated catalytic subunit alpha 2): inhibitor; biochemical pActivity 5.75
- TNK2 (tyrosine kinase non receptor 2): inhibitor; biochemical pActivity 5.94
